PC(18:1(11Z)/18:3(9Z,12Z,15Z))
Homo sapiens, Harmonizome dataset HMDB Metabolites of Enzymes

Link: http://www.hmdb.ca/metabolites/HMDB08074
Set type: metabolite
Association: protein-metabolite associations by manual literature curation
Measurement: association by literature curation

Genes (77):
- PLA2G6 (phospholipase A2 group VI)
- PLTP (phospholipid transfer protein)
- PLA2G2C (phospholipase A2 group IIC)
- PITPNA (phosphatidylinositol transfer protein alpha)
- PLA2G4E (phospholipase A2 group IVE)
- PLA2G4B (phospholipase A2 group IVB)
- ATP8A2 (ATPase phospholipid transporting 8A2)
- PITPNM2 (phosphatidylinositol transfer protein membrane associated 2)
- LYPLA1 (lysophospholipase 1)
- PLA2G1B (phospholipase A2 group IB)
- BDH1 (3-hydroxybutyrate dehydrogenase 1)
- PLA2G4D (phospholipase A2 group IVD)
- PLSCR5 (phospholipid scramblase family member 5)
- ATP8B2 (ATPase phospholipid transporting 8B2)
- ABCB4 (ATP binding cassette subfamily B member 4)
- PLD2 (phospholipase D2)
- ATP8B1 (ATPase phospholipid transporting 8B1)
- PEBP1 (phosphatidylethanolamine binding protein 1)
- ARFGAP1 (ARF GTPase activating protein 1)
- ATP10B (ATPase phospholipid transporting 10B (putative))
- PLA2G4F (phospholipase A2 group IVF)
- ATP8A1 (ATPase phospholipid transporting 8A1)
- PLA2G2D (phospholipase A2 group IID)
- ATP9A (ATPase phospholipid transporting 9A)
- PCYT1B (phosphate cytidylyltransferase 1B, choline)
- PITPNM3 (PITPNM family member 3)
- PLCD3 (phospholipase C delta 3)
- CEPT1 (choline/ethanolamine phosphotransferase 1)
- LPCAT3 (lysophosphatidylcholine acyltransferase 3)
- PLA2G4A (phospholipase A2 group IVA)
- PLD6 (phospholipase D family member 6)
- PLB1 (phospholipase B1)
- PEBP4 (phosphatidylethanolamine binding protein 4)
- PTDSS1 (phosphatidylserine synthase 1)
- PLD1 (phospholipase D1)
- ATP11B (ATPase phospholipid transporting 11B (putative))
- CHKA (choline kinase alpha)
- ATP11A (ATPase phospholipid transporting 11A)
- SGMS1 (sphingomyelin synthase 1)
- PNPLA6 (patatin like domain 6, lysophospholipase)
- PCYT1A (phosphate cytidylyltransferase 1A, choline)
- ATP10A (ATPase phospholipid transporting 10A (putative))
- PLA2G4C (phospholipase A2 group IVC)
- PLSCR2 (phospholipid scramblase 2)
- LYPLA2 (lysophospholipase 2)
- PLA2G2E (phospholipase A2 group IIE)
- LRAT (lecithin retinol acyltransferase)
- SGMS2 (sphingomyelin synthase 2)
- CHPT1 (choline phosphotransferase 1)
- PLA2G10 (phospholipase A2 group X)
- CLC (Charcot-Leyden crystal galectin)
- PLA2G5 (phospholipase A2 group V)
- PLD3 (phospholipase D family member 3)
- LCAT (lecithin-cholesterol acyltransferase)
- PLSCR3 (phospholipid scramblase 3)
- PLSCR1 (phospholipid scramblase 1)
- PITPNB (phosphatidylinositol transfer protein beta)
- SCGB1A1 (secretoglobin family 1A member 1)
- ATP10D (ATPase phospholipid transporting 10D (putative))
- LPCAT1 (lysophosphatidylcholine acyltransferase 1)
- ATP8B3 (ATPase phospholipid transporting 8B3)
- PLA2G12A (phospholipase A2 group XIIA)
- PLA2G3 (phospholipase A2 group III)
- PLSCR4 (phospholipid scramblase 4)
- PLA2G2A (phospholipase A2 group IIA)
- MOGAT2 (monoacylglycerol O-acyltransferase 2)
- PLD4 (phospholipase D family member 4)
- PITPNM1 (phosphatidylinositol transfer protein membrane associated 1)
- LPCAT2 (lysophosphatidylcholine acyltransferase 2)
- APOA5 (apolipoprotein A5)
- ATP8B4 (ATPase phospholipid transporting 8B4 (putative))
- ATP11C (ATPase phospholipid transporting 11C (ATP11C blood group))
- PLA2G15 (phospholipase A2 group XV)
- PLA2G12B (phospholipase A2 group XIIB)
- PCTP (phosphatidylcholine transfer protein)
- PLA2G2F (phospholipase A2 group IIF)
- PEMT (phosphatidylethanolamine N-methyltransferase)
